PMC4495416-srep12003-s1.pdf-66-PBX1 PBX1
Homo sapiens, Enrichr library Rummagene transcription factors

Study: PMC4495416
Set type: gene sets mined from supplementary tables of open-access papers
Resource: https://rummagene.com/

Genes (26):
HSP90AB3P, NUP85, DLAT, RSRC1, SEMA3A, SRSF1, SCFD2, NRDE2, MXD3, HNRNPA1, HNRNPA1L2, HNRNPA1L3, AFP, SOX4, FARSB, HSP90AB1, EIF2B3, MCM4, HNRNPDL, ABHD11, CREB3L4, IRF1, FGB, POLD1, NR1I3,
ADAMTS3
